# NGRN

Organism: Homo sapiens
Source: miEAA, miRTarBase mature

microRNAs (12):
hsa-miR-100-3p hsa-miR-149-5p hsa-miR-200b-3p hsa-miR-200c-3p hsa-miR-216b-5p hsa-miR-222-3p hsa-miR-3161 hsa-miR-342-3p hsa-miR-429 hsa-miR-5189-3p hsa-miR-544a hsa-miR-6728-3p
